GO term: regulation of postsynapse organization
Species: Rattus norvegicus
Database: Gene Ontology annotations
Description: Any process that modulates the physical form of a postsynapse.
Identifier: GO:0099175
Synonyms: regulation of postsynapse organisation; regulation of postsynapse structure
Parent terms: is a regulation of synapse organization
Regulates: regulates postsynapse organization
Child terms with annotated genes: regulation of dendritic spine morphogenesis (66); regulation of postsynapse assembly (63); regulation of dendritic spine maintenance (18); regulation of postsynaptic density organization (26)
Aspect: biological process
Evidence codes: EXP inferred from experiment; IBA biological aspect of ancestor; IDA direct assay; IEA electronic annotation; IEP expression pattern; IMP mutant phenotype; ISO sequence orthology

Genes annotated directly (27):
- Chmp4bl1 (chromatin modifying protein 4B-like 1): involved in, IDA (occurs in glutamatergic synapse; occurs in hippocampal formation) PMID:25698751; IMP (occurs in glutamatergic synapse; occurs in hippocampal formation) PMID:25698751
- Ror2 (receptor tyrosine kinase-like orphan receptor 2): involved in, IDA (occurs in glutamatergic synapse; occurs in hippocampal formation) PMID:26003414; IMP (occurs in glutamatergic synapse; occurs in hippocampal formation) PMID:26003414
- Abhd17a (abhydrolase domain containing 17A, depalmitoylase): involved in, IDA (occurs in glutamatergic synapse; occurs in hippocampal formation) PMID:27307232; IEP (occurs in glutamatergic synapse; occurs in hippocampal formation) PMID:27307232; IMP (occurs in glutamatergic synapse; occurs in hippocampal formation) PMID:27307232; IBA; 1 more
- Ghrl (ghrelin and obestatin prepropeptide): involved in, IDA (occurs in glutamatergic synapse; occurs in hippocampal formation) PMID:22516464; IMP (occurs in glutamatergic synapse; occurs in hippocampal formation) PMID:22516464
- Abhd17b (abhydrolase domain containing 17B, depalmitoylase): involved in, IDA (occurs in glutamatergic synapse; occurs in hippocampal formation) PMID:27307232; IEP (occurs in glutamatergic synapse; occurs in hippocampal formation) PMID:27307232; IMP (occurs in glutamatergic synapse; occurs in hippocampal formation) PMID:27307232; IBA; 1 more
- Tiam1 (TIAM Rac1 associated GEF 1): involved in, IDA (occurs in glutamatergic synapse; occurs in cerebral cortex) PMID:15721239; IMP (occurs in glutamatergic synapse; occurs in cerebral cortex) PMID:15721239
- Ptprf (protein tyrosine phosphatase, receptor type, F): involved in, IDA (occurs in hippocampal formation) PMID:15750591; IMP (occurs in hippocampal formation) PMID:15750591
- Shank2 (SH3 and multiple ankyrin repeat domains 2): involved in, IDA (occurs in glutamatergic synapse; occurs in hippocampal formation) PMID:21217644; IMP (occurs in glutamatergic synapse; occurs in hippocampal formation) PMID:21217644
- Rbmx (RNA binding motif protein, X-linked): involved in, IDA (occurs in glutamatergic synapse; occurs in hippocampal formation) PMID:22238095; IMP (occurs in glutamatergic synapse; occurs in hippocampal formation) PMID:22238095
- Tanc1 (tetratricopeptide repeat, ankyrin repeat and coiled-coil containing 1): involved in, IDA (occurs in glutamatergic synapse; occurs in hippocampal formation) PMID:21068316; IMP (occurs in glutamatergic synapse; occurs in hippocampal formation) PMID:21068316; IBA
- Ghsr (growth hormone secretagogue receptor): involved in, EXP (occurs in glutamatergic synapse; occurs in hippocampal formation) PMID:22516464; IDA (occurs in glutamatergic synapse; occurs in hippocampal formation) PMID:22516464
- Shank3 (SH3 and multiple ankyrin repeat domains 3): involved in, IDA (occurs in glutamatergic synapse; occurs in hippocampal formation) PMID:21217644; IMP (occurs in glutamatergic synapse; occurs in hippocampal formation) PMID:21217644; IEA
- Taok2 (TAO kinase 2): involved in, IDA (occurs in glutamatergic synapse; occurs in hippocampal formation) PMID:28065648; IMP (occurs in glutamatergic synapse; occurs in hippocampal formation) PMID:28065648
- Mark2 (microtubule affinity regulating kinase 2): involved in, IDA (occurs in glutamatergic synapse; occurs in hippocampal formation) PMID:22807451; IMP (occurs in glutamatergic synapse; occurs in hippocampal formation) PMID:22807451
- Hnrnpk (heterogeneous nuclear ribonucleoprotein K): involved in, IDA (occurs in glutamatergic synapse; occurs in hippocampal formation) PMID:24990929; IMP (occurs in glutamatergic synapse; occurs in hippocampal formation) PMID:24990929
- Tsc2 (TSC complex subunit 2): involved in, IDA (occurs in glutamatergic synapse; occurs in hippocampal formation) PMID:24889507; IMP (occurs in glutamatergic synapse; occurs in hippocampal formation) PMID:24889507
- Abhd17c (abhydrolase domain containing 17C, depalmitoylase): involved in, IDA (occurs in glutamatergic synapse; occurs in hippocampal formation) PMID:27307232; IEP (occurs in glutamatergic synapse; occurs in hippocampal formation) PMID:27307232; IMP (occurs in glutamatergic synapse; occurs in hippocampal formation) PMID:27307232; IBA; 1 more
- Rheb (Ras homolog, mTORC1 binding): involved in, IDA (occurs in glutamatergic synapse; occurs in hippocampal formation) PMID:24889507; IDA (occurs in hippocampal formation) PMID:24889507; IMP (occurs in glutamatergic synapse; occurs in hippocampal formation) PMID:24889507; IMP (occurs in hippocampal formation) PMID:24889507
- Mink1 (misshapen-like kinase 1): involved in, IDA (occurs in glutamatergic synapse; occurs in hippocampal formation) PMID:21048137; IEP (occurs in glutamatergic synapse; occurs in hippocampal formation) PMID:21048137; IMP (occurs in glutamatergic synapse; occurs in hippocampal formation) PMID:21048137
- Baiap2 (BAR/IMD domain containing adaptor protein 2): involved in, IDA (occurs in glutamatergic synapse; occurs in hippocampal formation) PMID:15673667; IMP (occurs in glutamatergic synapse; occurs in hippocampal formation) PMID:15673667
- Vps35 (VPS35 retromer complex component): involved in, IEA
- Itsn1 (intersectin 1): involved in, IDA (occurs in glutamatergic synapse; occurs in hippocampal formation) PMID:19258322; IMP (occurs in glutamatergic synapse; occurs in hippocampal formation) PMID:19258322
- Afdn (afadin, adherens junction formation factor): involved in, IEA
- Haus8l2 (HAUS augmin-like complex, subunit 8 like 2): involved in, IEA
- Hnrnpm (heterogeneous nuclear ribonucleoprotein M): involved in, IDA (occurs in glutamatergic synapse; occurs in hippocampal formation) PMID:22238095; IMP (occurs in glutamatergic synapse; occurs in hippocampal formation) PMID:22238095
- Rapgef4 (Rap guanine nucleotide exchange factor 4): involved in, IDA (occurs in glutamatergic synapse; occurs in cerebral cortex) PMID:19734897; IMP (occurs in glutamatergic synapse; occurs in cerebral cortex) PMID:19734897
- Chmp2b (charged multivesicular body protein 2B): involved in, IDA (occurs in glutamatergic synapse; occurs in hippocampal formation) PMID:25698751; IMP (occurs in glutamatergic synapse; occurs in hippocampal formation) PMID:25698751

Genes annotated directly: involved in, IEA; ISO (13):
Psen1, Arf4, Sema3f, Disc1, Pafah1b1, Epha7, Hspa8, Wnt7a, Rps6ka5, Vhl, Grid1, Arhgap22, Dvl1

Genes annotated directly: involved in, ISO (18):
- Adam10 (ADAM metallopeptidase domain 10)
- Akt1 (AKT serine/threonine kinase 1)
- Asap1 (ArfGAP with SH3 domain, ankyrin repeat and PH domain 1)
- Cdc42 (cell division cycle 42)
- Cdkl5 (cyclin-dependent kinase-like 5)
- Dact1 (dishevelled-binding antagonist of beta-catenin 1)
- Dgkb (diacylglycerol kinase, beta)
- Il1rapl1 (interleukin 1 receptor accessory protein-like 1)
- Lrfn2 (leucine rich repeat and fibronectin type III domain containing 2)
- Ncan (neurocan)
- Nf1 (neurofibromin 1)
- Nrcam (neuronal cell adhesion molecule)
- Nrp2 (neuropilin 2)
- Pak3 (p21 (RAC1) activated kinase 3)
- Plppr4 (phospholipid phosphatase related 4)
- Psen2 (presenilin 2)
- Wasl (WASP like actin nucleation promoting factor)
- Wnt5a (Wnt family member 5A)

Further genes annotated to more specific terms (149):
- Abi2 (abl-interactor 2)
- Actr2 (actin related protein 2)
- Actr3 (actin related protein 3)
- Apoe (apolipoprotein E)
- App (amyloid beta precursor protein)
- Arc (activity-regulated cytoskeleton-associated protein)
- Arhgap12 (Rho GTPase activating protein 12)
- Arhgap33 (Rho GTPase activating protein 33)
- Arhgap44 (Rho GTPase activating protein 44)
- Arhgef15 (Rho guanine nucleotide exchange factor 15)
- Asic1 (acid sensing ion channel subunit 1)
- Asic2 (acid sensing ion channel subunit 2)
- Camk2b (calcium/calmodulin-dependent protein kinase II beta)
- Caprin1 (cell cycle associated protein 1)
- Caprin2 (caprin family member 2)
- Carmil3 (capping protein regulator and myosin 1 linker 3)
- Cask (calcium/calmodulin dependent serine protein kinase)
- Caskin1 (CASK interacting protein 1)
- Cbln1 (cerebellin 1 precursor)
- Cc2d1a (coiled-coil and C2 domain containing 1A)
- Cdh2 (cadherin 2)
- Cdk5 (cyclin-dependent kinase 5)
- Cdk5r1 (cyclin-dependent kinase 5 regulatory subunit 1)
- Cfl1 (cofilin 1)
- Chmp2a (charged multivesicular body protein 2A)
- Cpeb3 (cytoplasmic polyadenylation element binding protein 3)
- Cript (CXXC repeat containing interactor of PDZ3 domain)
- Crmp1 (collapsin response mediator protein 1)
- Cttn (cortactin)
- Cux2 (cut-like homeobox 2)
- Cyfip2 (cytoplasmic FMR1 interacting protein 2)
- Dbn1 (drebrin 1)
- Dclk1 (doublecortin-like kinase 1)
- Dcx (doublecortin)
- Dhx36 (DEAH-box helicase 36)
- Dnm1l (dynamin 1-like)
- Dnm3 (dynamin 3)
- Dock1 (dedicator of cyto-kinesis 1)
- Dock10 (dedicator of cytokinesis 10)
- Dock4 (dedicator of cytokinesis 4)
- Dpysl2 (dihydropyrimidinase-like 2)
- Dtnbp1 (dystrobrevin binding protein 1)
- Eef2k (eukaryotic elongation factor-2 kinase)
- Efna1 (ephrin A1)
- Elmo1 (engulfment and cell motility 1)
- Elmo2 (engulfment and cell motility 2)
- Epha4 (Eph receptor A4)
- Ephb2 (Eph receptor B2)
- Erbb4 (erb-b2 receptor tyrosine kinase 4)
- Fam107a (family with sequence similarity 107, member A)
- Fcgr2b (Fc gamma receptor 2B)
- Fgfr1 (Fibroblast growth factor receptor 1)
- Flrt2 (fibronectin leucine rich transmembrane protein 2)
- Fyn (FYN proto-oncogene, Src family tyrosine kinase)
- Gna13 (G protein subunit alpha 13)
- Gprasp3 (G protein-coupled receptor associated sorting protein family member 3)
- Grid2 (glutamate ionotropic receptor delta type subunit 2)
- Grin1 (glutamate ionotropic receptor NMDA type subunit 1)
- Grin2b (glutamate ionotropic receptor NMDA type subunit 2B)
- Grin3a (glutamate ionotropic receptor NMDA type subunit 3A)
- Grm5 (glutamate metabotropic receptor 5)
- Homer1 (homer scaffold protein 1)
- Htr4 (5-hydroxytryptamine receptor 4)
- Il1rap (interleukin 1 receptor accessory protein)
- Ins2 (insulin 2)
- Iqgap1 (IQ motif containing GTPase activating protein 1)
- Iqsec2 (IQ motif and Sec7 domain ArfGEF 2)
- Itpka (inositol-trisphosphate 3-kinase A)
- Kalrn (kalirin, RhoGEF kinase)
- Kif1a (kinesin family member 1A)
- Lats1 (large tumor suppressor kinase 1)
- Lrfn1 (leucine rich repeat and fibronectin type III domain containing 1)
- Lrfn4 (leucine rich repeat and fibronectin type III domain containing 4)
- Lrp4 (LDL receptor related protein 4)
- Lrp8 (LDL receptor related protein 8)
- Lrrc4b (leucine rich repeat containing 4B)
- Lrrk2 (leucine-rich repeat kinase 2)
- Lrrtm1 (leucine rich repeat transmembrane neuronal 1)
- Lrrtm2 (leucine rich repeat transmembrane neuronal 2)
- Lzts1 (leucine zipper tumor suppressor 1)
- Lzts3 (leucine zipper tumor suppressor family member 3)
- Map1b (microtubule-associated protein 1B)
- Mapre3 (microtubule-associated protein, RP/EB family, member 3)
- Marcks (myristoylated alanine rich protein kinase C substrate)
- Mark1 (microtubule affinity regulating kinase 1)
- Mfn1 (mitofusin 1)
- Mfn2 (mitofusin 2)
- Mir132 (microRNA 132)
- Nae1 (NEDD8 activating enzyme E1 subunit 1)
- Nckipsd (NCK interacting protein with SH3 domain)
- Nectin3 (nectin cell adhesion molecule 3)
- Nedd8 (NEDD8 ubiquitin like modifier)
- Nedd9 (neural precursor cell expressed, developmentally down-regulated 9)
- Neurl1 (neuralized E3 ubiquitin protein ligase 1)
- Ngef (neuronal guanine nucleotide exchange factor)
- Nlgn1 (neuroligin 1)
- Nlgn3 (neuroligin 3)
- Nrxn1 (neurexin 1)
- Nrxn2 (neurexin 2)
- Numb (NUMB, endocytic adaptor protein)
- Numbl (NUMB-like, endocytic adaptor protein)
- Opa1 (OPA1, mitochondrial dynamin like GTPase)
- Pacsin1 (protein kinase C and casein kinase substrate in neurons 1)
- Palm (paralemmin)
- Pcdh7 (protocadherin 7)
- Pdlim5 (PDZ and LIM domain 5)
- Ppfia2 (PPFI scaffold protein A2)
- Ppp1r9a (protein phosphatase 1, regulatory subunit 9A)
- Ppp1r9b (protein phosphatase 1, regulatory subunit 9B)
- Prickle1 (prickle planar cell polarity protein 1)
- Prickle2 (prickle planar cell polarity protein 2)
- Prnp (prion protein)
- Psd (pleckstrin and Sec7 domain containing)
- Pten (phosphatase and tensin homolog)
- Ptk2b (protein tyrosine kinase 2 beta)
- Ptpn1 (protein tyrosine phosphatase, non-receptor type 1)
- Ptprd (protein tyrosine phosphatase, receptor type, D)
- Ptprs (protein tyrosine phosphatase, receptor type, S)
- Pum2 (pumilio RNA-binding family member 2)
- Rac1 (Rac family small GTPase 1)
- Rac3 (Rac family small GTPase 3)
- Reln (reelin)
- Rhog (ras homolog family member G)
- Rtn4 (reticulon 4)
- Rtn4r (reticulon 4 receptor)
- S1pr2 (sphingosine-1-phosphate receptor 2)
- Samd4a (sterile alpha motif domain containing 4A)
- Sema4c (semaphorin 4C)
- Senp1 (SUMO specific peptidase 1)
- Sigmar1 (sigma non-opioid intracellular receptor 1)
- Sipa1l1 (signal-induced proliferation-associated 1 like 1)
- Slc12a5 (solute carrier family 12 member 5)
- Slc30a1 (solute carrier family 30 member 1)
- Smad3 (SMAD family member 3)
- Srcin1 (SRC kinase signaling inhibitor 1)
- Srgap3 (SLIT-ROBO Rho GTPase activating protein 3)
- Stau2 (staufen double-stranded RNA binding protein 2)
- Syndig1 (synapse differentiation inducing 1)
- Tanc2 (tetratricopeptide repeat, ankyrin repeat and coiled-coil containing 2)
- Trim47 (tripartite motif-containing 47)
- Twf1 (twinfilin actin-binding protein 1)
- Ube2m (ubiquitin-conjugating enzyme E2M)
- Ube3a (ubiquitin protein ligase E3A)
- Ube3b (ubiquitin protein ligase E3B)
- Usp9x (ubiquitin specific peptidase 9, X-linked)
- Zdhhc15 (zDHHC palmitoyltransferase 15)
- Zdhhc8 (zDHHC palmitoyltransferase 8)
- Zfp804a (zinc finger protein 804A)
- Zmynd8 (zinc finger, MYND-type containing 8)
